Disease: mucopolysaccharidosis III
Species: Drosophila melanogaster
Database: Alliance of Genome Resources disease annotations
Description: A mucopolysaccharidosis characterized by a deficiency of the lysosomal enzyme resulting in incomplete breakdown of the heparan sulfate sugar chain.
Identifier: DOID:12801
Synonyms: acetyl CoA:alpha glucosaminide N-acetyltransferase deficiency; heparan sulfate sulfatase deficiency; Mucopolysaccharidosis 3; mucopolysaccharidosis, MPS-III; N-acetyl-alpha-D-glucosaminidase deficiencies; N Acetyl alpha D Glucosaminidase Deficiency
Parent terms: is a mucopolysaccharidosis
Child terms with annotated genes: mucopolysaccharidosis type IIIC (1); mucopolysaccharidosis type IIIB (1); mucopolysaccharidosis type IIIA (1); mucopolysaccharidosis type IIID (1)
Evidence codes: IEA electronic annotation

Associated genes (4):
- Ppat-Dpck (Bifunctional Phosphopantetheine adenylyltransferase - Dephospho-CoA kinase): implicated via orthology, IEA based on COASY (Hsa)
- Naglu (N-acetyl-alpha-glucosaminidase): marker via orthology, IEA based on NAGLU (Hsa) | implicated via orthology, IEA based on NAGLU (Hsa), Naglu (Mmu)
- CG18278 (uncharacterized protein): implicated via orthology, IEA based on GNS (Hsa), Gns (Mmu)
- Sgsh (N-sulfoglucosamine sulfohydrolase): implicated via orthology, IEA based on SGSH (Hsa), Sgsh (Mmu)

Further genes annotated to more specific terms (1):
Hgsnat
